Set: Reactive Hypoglycemia
Species: Homo sapiens
Database: Harmonizome dataset DisGeNET Gene-Disease Associations
Description: Hypoglycermia following a meal (or more generally, after intake of glucose). (Human Phenotype Ontology, HP_0012051)
Link: https://www.disgenet.org/browser/0/1/0/C0271710
Set type: disease
Association: gene-disease associations curated from genetic association studies
Measurement: genetic association by data aggregation from genome-wide association and other genetic association studies

Genes (23):
- SLC5A2 (solute carrier family 5 member 2)
- PCSK1 (proprotein convertase subtilisin/kexin type 1)
- GLP1R (glucagon like peptide 1 receptor)
- GCG (glucagon)
- IL1B (interleukin 1 beta)
- SOD2 (superoxide dismutase 2)
- INSR (insulin receptor)
- CRIP1 (cysteine rich protein 1)
- ZC4H2 (zinc finger C4H2-type containing)
- GSR (glutathione-disulfide reductase)
- SERPINA1 (serpin family A member 1)
- PPARA (peroxisome proliferator activated receptor alpha)
- HNF1A (HNF1 homeobox A)
- ALDOB (aldolase, fructose-bisphosphate B)
- EHMT1 (euchromatic histone lysine methyltransferase 1)
- CACNA1C (calcium voltage-gated channel subunit alpha1 C)
- ZGLP1 (zinc finger GATA like protein 1)
- TNF (tumor necrosis factor)
- FGF19 (fibroblast growth factor 19)
- MEN1 (menin 1)
- INS (insulin)
- GLUD1 (glutamate dehydrogenase 1)
- IGF2 (insulin like growth factor 2)
